GO term: tRNA (adenine) methyltransferase activity
Species: Macaca mulatta
Database: Gene Ontology annotations
Description: Catalysis of the reaction: S-adenosyl-L-methionine + tRNA = S-adenosyl-L-homocysteine + tRNA containing methyladenine.
Identifier: GO:0016426
Parent terms: is a tRNA methyltransferase activity; is a S-adenosylmethionine-dependent methyltransferase activity
Child terms with annotated genes: tRNA (L-threonylcarbamoyladenosine(37)-C2) methyltransferase activity (1); tRNA (cytidine(4)/adenine(4)-2'-O-ribose)-methyltransferase activity (1); tRNA (adenine(9)-N1)-methyltransferase activity (1); tRNA (adenine(58)-N1)-methyltransferase activity (2)
Aspect: molecular function
Evidence codes: IEA electronic annotation

Genes annotated directly (1):
- TRMT61B (tRNA methyltransferase 61B): enables, IEA

Further genes annotated to more specific terms (4):
TRMT10C, TRMT61A, TRMO, TRMT13
